# glial cell fate commitment

Organism: Mus musculus
Source: Gene Ontology annotations
Aspect: biological process
Evidence codes: IDA direct assay; IMP mutant phenotype

The process in which the developmental fate of a cell becomes restricted such that it will develop into a glial cell.

Genes annotated directly (3):
- Hes5 (hes family bHLH transcription factor 5): acts upstream of or within, IMP (occurs in retina; results in commitment to Mueller cell) PMID:10821751
- Nfe2l1 (nuclear factor, erythroid derived 2,-like 1): acts upstream of or within, IDA PMID:23840004
- Nrg1 (neuregulin 1): acts upstream of or within, IDA PMID:21068328

Further genes annotated to more specific terms (15):
- Nfix (nuclear factor I/X)
- Nfia (nuclear factor I/A)
- Ctnnb1 (catenin beta 1)
- Ntf3 (neurotrophin 3)
- Olig2 (oligodendrocyte transcription factor 2)
- Ascl1 (achaete-scute family bHLH transcription factor 1)
- Pax6 (paired box 6)
- Sox6 (SRY (sex determining region Y)-box 6)
- Tal1 (T cell acute lymphocytic leukemia 1)
- Nfib (nuclear factor I/B)
- Sox8 (SRY (sex determining region Y)-box 8)
- Gcm1 (glial cells missing homolog 1)
- Sox9 (SRY (sex determining region Y)-box 9)
- Nkx2-2 (NK2 homeobox 2)
- Smarca4 (SWI/SNF related, matrix associated, actin dependent regulator of chromatin, subfamily a, member 4)

Identifier: GO:0021781
Parent terms: is a cell fate commitment; part of glial cell differentiation
Child terms with annotated genes: glial cell fate determination (3); oligodendrocyte cell fate commitment (5); glial cell fate specification (8); astrocyte fate commitment (4)
